Organism: Homo sapiens
Source: Harmonizome
Phenotype-causing gene mutations of human phenotypes from disease knowledgebases

## intracerebral periventricular calcifications
The presence of calcium deposition in the cerebral white matter surrounding the cerebral ventricles. (Human Phenotype Ontology, HP_0007229)
Genes: CPT2

## postaxial polysyndactyly of foot
Combined syndactyly and polydactyly of the foot on the lateral side (i.e., on the side of the little toe). (Human Phenotype Ontology, HP_0005817)
Genes: NEK1

## parathyroid adenoma
Genes: CDC73, MEN1, NF1, RET

## renal corticomedullary cysts
The presence of multiple cysts at the border between the renal cortex and medulla. (Human Phenotype Ontology, HP_0000108)
Genes: MUC1, NPHP1, NPHP3, NPHP4, TMEM67, XPNPEP3

## hyperactive deep tendon reflexes
Genes: GALC, GJA1, OFD1, PRSS12

## intervertebral disc degeneration
The presence of degenerative changes of intervertebral disk. (Human Phenotype Ontology, HP_0008419)
Genes: HGD, SMAD3

## aberrant melanosome maturation
Genes: AP3B1

## 2-4 toe cutaneous syndactyly
A soft tissue continuity in the anteroposterior axis between the toes 2, 3, and 4. (Human Phenotype Ontology, HP_0005768)
Genes: GJA1

## hypoplastic sacral vertebrae
Genes: RPS19

## axonal regeneration
The presence of axonal regeneration following a previous axonal lesion. (Human Phenotype Ontology, HP_0003450)
Genes: GDAP1, GNB4, HK1, NEFL, YARS1

## apneic episodes in infancy
Recurrent episodes of apnea occurring during infancy. (Human Phenotype Ontology, HP_0005949)
Genes: ACADSB, SCN4A

## externally rotated hips
Genes: ACTB

## reduced factor xii activity
Genes: F12, MGAT2, PTPN11

## venous varicosities of celiac and mesenteric vessels
Elongated and tortuous mesenteric veins, which comprise the inferior mesenteric vein and the superior mesenteric vein. (Human Phenotype Ontology, HP_0002626)
Genes: ENG

## periventricular leukomalacia
Genes: AARS2, ARHGAP31, PC

## gonadal tissue inappropriate for external genitalia or chromosomal sex
Genes: WT1

## focal clonic seizures
Genes: GABRA1, KCNQ2, KCNQ3, SCN1A

## abnormal facility in opposing the shoulders
Genes: RUNX2

## abnormality of circle of willis
An anomaly of the circle of Willis, also known as the cerebral arterial circle. (Human Phenotype Ontology, HP_0012518)
Genes: ACTA2, PCNT

## periventricular cysts
Genes: GLUL, OCRL

## heat intolerance
The inability to maintain a comfortably body temperature in warm or hot weather. (Human Phenotype Ontology, HP_0002046)
Genes: EDA, EDAR, KRT14, NFKBIA, SHANK3

## rhythm disturbances associated with pheochromocytoma
Genes: SDHB, SDHC, SDHD

## maternal hypertension
Increased blood pressure during a pregnancy. (Human Phenotype Ontology, HP_0008071)
Genes: NR3C2

## punctate corneal dystrophy
Genes: TGFBI

## palmoplantar keratosis with erythema and scale
Genes: DSP

## progressive truncal ataxia
Genes: SACS

## frontolimbic dementia
Genes: MAPT

## polymorphous posterior corneal dystrophy
This corneal dystrophy affects the posterior limiting membrane of the cornea and is characterized by polymorphous plaques of calcium deposits in the deep stromal layers of the cornea, and occasionally by vesicular lesions of the endothelium and edema of the deep corneal stroma. (Human Phenotype Ontology, HP_0007915)
Genes: VSX1

## facial hypotonia
Reduced muscle tone of a muscle that is innervated by the facial nerve (the seventh cranial nerve). (Human Phenotype Ontology, HP_0000297)
Genes: AP4E1, KDM5C, MECP2, VPS13B

## penile hypospadias
Location of the urethral opening on the inferior aspect of the penis. (Human Phenotype Ontology, HP_0003244)
Genes: EPG5


Collection: HPO Gene-Disease Associations
